Organism: Mus musculus
Source: Mouse Genome Informatics, Mammalian Phenotype annotations of single-gene genotypes

Genes whose perturbation gives this phenotype (2):
- Cav1 (caveolin 1, caveolae protein): Cav1<tm1Kur>/Cav1<tm1Kur> PMID:11498544
- Pald1 (phosphatase domain containing, paladin 1): Pald1<tm1Vlcg>/Pald1<tm1Vlcg> PMID:29133847

Phenotype: increased lung endothelial cell proliferation
greater ability of an endothelial cell in the pulmonary vasculature to undergo expansion by cell division
Identifier: MP:0011139
Synonyms: increased lung microvascular endothelial cell proliferation; increased pulmonary endothelial cell proliferation
Parent terms: is a increased cell proliferation; is a abnormal lung endothelial cell proliferation
